syntaxin-1 binding
Rattus norvegicus, Gene Ontology annotations

Binding to a syntaxin-1 SNAP receptor.

Identifier: GO:0017075
Parent terms: is a syntaxin binding
Aspect: molecular function
Evidence codes: IBA biological aspect of ancestor; IDA direct assay; IPI physical interaction; ISS sequence or structural similarity

Genes annotated directly (15):
- Cplx1 (complexin 1): enables, IDA PMID:7553862
- Cplx2 (complexin 2): enables, IDA PMID:7553862
- Prrt2 (proline-rich transmembrane protein 2): enables, ISS
- Slc6a4 (solute carrier family 6 member 4): enables, IPI with Stx1a PMID:11709063; IPI with Stx1a PMID:14642278
- Snap25 (synaptosome associated protein 25): enables, IDA PMID:7553862; IBA
- Stxbp1 (syntaxin binding protein 1): enables, IDA PMID:7553862; IBA
- Stxbp2 (syntaxin binding protein 2): enables, IBA
- Stxbp3 (syntaxin binding protein 3): enables, IBA
- Syp (synaptophysin): enables, IDA PMID:7553862
- Syt1 (synaptotagmin 1): enables, IPI with Stx1a PMID:10397765; IDA (occurs in brain; part of cellular response to calcium ion) PMID:12526776
- Syt4 (synaptotagmin 4): enables, IPI with Stx1a PMID:10397765
- Unc13a (unc-13 homolog A): enables, IDA (has input Stx1a) PMID:9895278; IBA
- Unc13b (unc-13 homolog B): enables, IDA (has input Stx1a) PMID:9895278; IBA
- Unc13c (unc-13 homolog C): enables, IDA (has input Stx1a) PMID:9895278; IBA
- Vamp2 (vesicle-associated membrane protein 2): enables, IDA PMID:7553862; IBA
